# regulation of morphogenesis of a branching structure

Organism: Homo sapiens
Source: Harmonizome dataset GO Biological Process Annotations
Set type: biological process
Association: gene-biological process associations from curated gene annotations
Measurement: association by literature curation

Any process that modulates the rate, frequency, or extent of branching morphogenesis, the process in which the anatomical structures of branches are generated and organized. (Gene Ontology, GO_0060688)

Genes (53):
- SIX4 (SIX homeobox 4)
- SIX1 (SIX homeobox 1)
- FGF7 (fibroblast growth factor 7)
- NTN4 (netrin 4)
- BTBD7 (BTB domain containing 7)
- SNAI2 (snail family transcriptional repressor 2)
- HNF1B (HNF1 homeobox B)
- PAX8 (paired box 8)
- GREM1 (gremlin 1, DAN family BMP antagonist)
- PHB2 (prohibitin 2)
- RTN4 (reticulon 4)
- TNF (tumor necrosis factor)
- AGTR2 (angiotensin II receptor type 2)
- FGF10 (fibroblast growth factor 10)
- HOXB7 (homeobox B7)
- HGF (hepatocyte growth factor)
- GDNF (glial cell derived neurotrophic factor)
- AGT (angiotensinogen)
- TGFB1 (transforming growth factor beta 1)
- ESR1 (estrogen receptor 1)
- BMP7 (bone morphogenetic protein 7)
- LHX1 (LIM homeobox 1)
- WNT2 (Wnt family member 2)
- SHOX2 (SHOX homeobox 2)
- WNT2B (Wnt family member 2B)
- WNT5A (Wnt family member 5A)
- CAV3 (caveolin 3)
- PAX2 (paired box 2)
- PGF (placental growth factor)
- SMO (smoothened, frizzled class receptor)
- LRRK2 (leucine rich repeat kinase 2)
- RXRA (retinoid X receptor alpha)
- FGFR2 (fibroblast growth factor receptor 2)
- SIX2 (SIX homeobox 2)
- HOXD13 (homeobox D13)
- CDH1 (cadherin 1)
- TACSTD2 (tumor associated calcium signal transducer 2)
- BMP4 (bone morphogenetic protein 4)
- ETV4 (ETS variant transcription factor 4)
- LGR4 (leucine rich repeat containing G protein-coupled receptor 4)
- SFRP1 (secreted frizzled related protein 1)
- MAGED1 (MAGE family member D1)
- SOX9 (SRY-box transcription factor 9)
- ETV5 (ETS variant transcription factor 5)
- CTNNB1 (catenin beta 1)
- SOX8 (SRY-box transcription factor 8)
- MET (MET proto-oncogene, receptor tyrosine kinase)
- SULF1 (sulfatase 1)
- NOG (noggin)
- FGFR1 (fibroblast growth factor receptor 1)
- VEGFA (vascular endothelial growth factor A)
- SHH (sonic hedgehog signaling molecule)
- PDGFA (platelet derived growth factor subunit A)

Link: http://amigo.geneontology.org/amigo/term/GO:0060688
